Organism: Homo sapiens
Source: Enrichr library Rummagene transcription factors
Set type: gene sets mined from supplementary tables of open-access papers
Resource: https://rummagene.com/

Genes (10):
ATP2A1 CTSG FYN ITPR3 PLCB4 PPP2CA PRKCG RYR2 SHC2 SLC25A4

Gene list: PMC3102637-1471-2105-12-99-S2.XLSX-11 Sigpathways In AA P 0 001-Unnamed 51 TEAD1
Study: PMC3102637
